Organism: Homo sapiens
Source: DisGeNET, all sources
Class: Finding

Score 0.1 to 0.3 (6):
LAMA2, PSEN1, DPM1, SETX, FA2H, CCDC88C

Disease: Pontocerebellar atrophy
UMLS: C1853766
